# PMC7906923 F1

Organism: Homo sapiens
Source: Enrichr library PFOCR Pathways 2023
Set type: genes read from a pathway figure of a published paper
Resource: https://pfocr.wikipathways.org/

Genes (10):
ALK, BDNF, EGFR, FZD1, FZD6, HBP1, HIF1A, MDM2, MTOR, MYCN

Study: PMC7906923
